# striatal part of olfactory tuberculum

Organism: Mus musculus
Source: Enrichr library Allen Brain Atlas
Set type: genes expressed above or below the brain average in a brain structure
Resource: http://www.brain-map.org/

Up-regulated or higher (301):
Cry2, Gtf2h1, Rrad, Serpina9, Myo1b, B3gnt2, Nab2, Ppp4r1, Dgkb, Adora2a, Ppp1ca, Ivns1abp, Aurkb, Vldlr, Plac1, Pbld1, Tbc1d8, Foxl1, Gnb5, Stil, Flrt3, Inf2, Spry2, Gpr6, Itga5,
KIAA1211L, Stx11, Cpn1, Il20, Tacr1, Lingo3, Pcp4, CYP3A7, Adamts13, Prkcb, Entpd1, Sntg2, Shq1, Chmp1b, Kif18a, Utrn, Cacna1h, Htr5a, Nup93, Cdo1, Smpd3, Cbr3, Neu4, Tomm70a, Ric8b,
Cyld, Trim50, Gucy1a1, Il1rl2, Dgki, Strn, Pcdhb12, Ust, Mchr1, Gpr88, KIAA1462, Kazn, Cckar, Col5a2, Snx20, Bcr, Gsg1l, Wdpcp, Snip1, Egln2, Gng7, Garin1b, Psapl1, Gpr149, Dek,
Lenep, Klhl2, Efhc1, Ltbr, C12ORF50, Gpr83, Drd3, Osbpl8, Tmtc1, Rhebl1, Eaf2, Lmo1, Slc41a1, Hhipl1, Rps6ka5, Phactr1, Apol6, Tlcd2, Dolpp1, Kcna5, Smg5, Btg3, Gpr142, Sytl5, Rem2,
Fasl, Id4, Wnk4, Pik3c2b, Cd4, Oxsm, Zbed3, Acy1, Dnajb11, Kcnk2, Robo1, Chn2, Rgs8, Plekha5, Zbtb8os, Rxrg, Aif1l, Pde6a, Tnnt1, Ddx5, Neto1, Nphp1, Dmrt1, Calr3, Ppp1r2,
Hfm1, Ssh2, Prss46, Fis1, Ankrd60, Speg, Sertad4, Htr1b, Slc4a11, Rragd, Nanos1, Rnase4, Pttg1ip, Tmem88, Arg2, Fbxl16, Bcl11b, Itgb8, Kprp, Trip6, Nr0b1, Isl1, Slc22a3, Cdk19, Rarb,
Sh3rf2, Ybx1, Traip, Kcnj2, Rgs20, Tnni1, Snx25, Mep1a, Sele, Chrm4, Crybg3, Necab2, Cdhr3, Cdca8, PCDHGB3, Slpi, Zfyve28, Zswim6, Lpl, Lrrk2, Fastkd5, Egr4, Acvr2b, Immp2l, Rasgrp2,
Pde7b, Polr3d, Ttc29, Gnal, Dnmbp, Znrf2, Tiam1, D5Ertd579e, Spryd4, Smyd5, Pde8b, Rgs9, OR5J2, Ppp1r7, Pitpnm2, Gprin3, Ccnb1, Dcbld1, Eefsec, Pou3f4, Ccrl2, Vwa5a, MGC50722, Adcy4, Pcdhga7,
Penk, Padi4, Pard3, Spats1, Degs2, Tcf15, Ecsit, Pde10a, Drd2, Gnrh1, Trps1, Hltf, Fance, Arl13b, Zfp516, Wnt2, F2, Arhgap10, Lrrtm3, Tmem239, Gp9, Kcnj4, Prkar2b, Fbxo8, Nr2c1,
Pde4b, C1ORF234, Abcb9, Clip4, Sun2, Mn1, Ppp1r9a, Glce, Spata13, Zfp770, Guca1a, Cog8, Dlx6, Tmem213, Romo1, Hoxd3, Htr4, Smad4, Irak3, C15ORF52, Clhc1, Top1, Kcnip2, Rnasel, Hand1,
Spaca1, Cdc42ep3, Gcnt3, Gtf3c5, Ablim2, Cd19, Rnpepl1, UGT2B10, Smyd1, Nr2c2ap, Peli1, Ppp2r2a, Rbm6, Filip1, Erlin1, Efhc2, Otof, Sh2d5, Ctu1, Pnpla1, Iapp, Dyrk1b, Tac1, Cnfn, Htr2a,
Drd1, Smyd3, Ccm2, Pcdha6, Vwa2, Vrk2, Trerf1, Rtp2, Tbc1d30, Gbp7, Ngef, Wfs1, Nts, Pebp4, Fbxo48, Gmnn, Slc26a5, Ebf4, Adcy5, Slc22a1, Cox15, Rasd2, Cacna2d3, Sema5b, Cryba1,
Usp28

Down-regulated or lower (300):
Grp, Aatk, Abhd8, Abra, Acad9, Acadl, Adamts2, Adamts1, Adamtsl2, Adcyap1, Adipor2, Adprh, Agpat4, Aifm3, Akr7a5, Aldh7a1, Aldob, Alg2, Ankrd13d, Ankrd24, Anln, Ano10, Apba1, Ate1, Atp8a2,
Auh, Bcap31, Bcat1, Bend6, C11ORF74, C1ORF115, C2ORF61, C2ORF72, C9ORF64, Cacna1g, Calb2, Capns1, Caskin1, Casp9, Cast, Cat, Ccdc138, Ccdc42, Ccdc82, Ccdc90b, Cct8, Cd63, Cd81, Cd82, Cd83,
Cdh22, Cldn17, Clk3, Cndp1, Cngb3, Cnmd, Cnr2, Cog7, Col12a1, Col4a1, Col8a1, Crim1, Crls1, Csf1, Ctps1, Cys1, Ddx31, Dnajc6, Dock9, Dstn, Dtx1, Dync2h1, Efna5, Egflam, Eif3f,
Emb, Enkur, Ephb3, Eppin, Ets1, Fam149a, Fasn, Fbxl17, Fgf13, Fgf21, Fgf23, Flnb, Fxyd5, Fzd2, Fzr1, G6pc3, Gabrq, Gga3, Gjb6, Glb1, Gnas, Gp2, Gpr179, Gpsm3, Gria4,
Grik1, Gtpbp8, Gyg1, Hdac7, Hectd2, Hes7, Hjurp, Hsf4, Hspd1, Htra2, Ifi35, Ifnk, Ift46, Ift81, Igfbp5, Insig1, Ipo5, Iqcj, Iqsec1, Irak4, Itih3, Itsn1, Jag2, Jam3, Khdrbs2,
Kif5a, Klhdc10, Klhdc2, Kndc1, Lamp1, Lamtor2, Laptm4a, Lepr, Limk1, Lmo4, Lmtk3, Lsamp, Ly6e, Ly75, Map2k2, Mapk11, Marchf11, Marchf8, Marco, Mast1, Mavs, Mipol1, Mmaa, Mocs3, Msn,
Mtss2, Myof, Nap1l3, Nap1l4, Nars1, Ncald, Nckipsd, Ncoa7, Ndufc1, Nkd1, Nol10, Npas1, Npdc1, Nprl3, Nr2f1, Nsun6, Oat, Odf2, Or11h6, Or51s1, Or56a4, Orc3, Otos, Pals1, Pax7,
Pcbp4, Pcdhgc4, Pdcd2, Pea15a, Pepd, Pex5l, Phf20, Phldb2, Pkd2l1, Pkn3, Pla2g12a, Pla2g7, Plg, Pnck, Pnliprp1, Pnma3, Podxl2, Polr2a, Pparg, Ppm1m, Prdm5, Prdx1, Prkar2a, Prom2, Prox1,
Prr9, Psmc1, Pstpip1, Pygb, Rab38, Rab4b, Rabac1, Rere, Resp18, Rimklb, Rlim, Rpl37a, Rps10, Rps15a, Rps17, Rps8, RSPH3, Rwdd2a, Sall4, Scarb2, Scg3, Scn7a, Scnm1, Sec24d, Selenon,
Selenop, Sema4g, Septin2, SERPINA3, Serpinb12, Ska1, Slc1a6, Slc22a4, Slc35e3, Slc35f4, Sat2, Slc6a9, Slc7a13, Slc7a5, Slit2, Smoc1, Sox17, Spag5, Spag8, Spns2, Sqle, Stam, Stmn2, Syt8, Taf1,
Taf9b, TAZ, Tbkbp1, Tbx22, Me1, Tdp2, Tead1, Tfam, Tgfb1, Them4, Thsd4, Tmem145, Tmem150c, Tonsl, Tsc22d3, Tspan6, Ttc12, Ttll5, Ttll9, Tubb2b, Tubd1, Tulp4, Txnip, Tyw2, Uba2,
Ubqln3, Ubr4, Ulbp1, Uqcr11, Usp25, Usp53, UTP14C, Vamp3, Vit, Vsig10, Wdr77, Wfdc1, Wnt9a, Wsb1, Xbp1, Xkr9, Xrra1, Ywhaq, Zbtb4, Zbtb42, Zfp512, Zfp57, Zfp608, Zic4, Zmat2
